Myelodysplastic syndrome
Homo sapiens, miEAA, MNDR precursor

microRNAs (547):
hsa-mir-337 hsa-mir-2355 hsa-mir-1275 hsa-mir-374b hsa-mir-500b hsa-mir-449b hsa-mir-25 hsa-mir-1245a hsa-mir-432 hsa-mir-31 hsa-mir-519c hsa-mir-374a hsa-mir-1302-3 hsa-mir-548c hsa-mir-200a hsa-mir-125b-2 hsa-mir-106a hsa-mir-520f hsa-mir-455 hsa-mir-1469 hsa-mir-522 hsa-mir-223 hsa-mir-1302-8 hsa-mir-378a hsa-let-7a-2
hsa-mir-518c hsa-mir-135b hsa-mir-1286 hsa-mir-527 hsa-mir-675 hsa-mir-425 hsa-mir-572 hsa-mir-200c hsa-mir-369 hsa-mir-29b-2 hsa-mir-769 hsa-mir-378e hsa-mir-499b hsa-mir-744 hsa-mir-1302-2 hsa-mir-382 hsa-mir-548b hsa-mir-181b-2 hsa-let-7a-1 hsa-mir-30d hsa-mir-22 hsa-mir-151a hsa-mir-514a-2 hsa-mir-28 hsa-mir-1231
hsa-mir-509-3 hsa-mir-641 hsa-mir-1827 hsa-let-7a-3 hsa-mir-302a hsa-mir-142 hsa-mir-448 hsa-mir-504 hsa-mir-330 hsa-mir-548a-2 hsa-mir-151b hsa-mir-331 hsa-mir-450b hsa-mir-195 hsa-mir-1305 hsa-mir-342 hsa-mir-517c hsa-mir-514a-3 hsa-mir-526a-2 hsa-mir-498 hsa-mir-933 hsa-mir-320a hsa-mir-449c hsa-mir-1287 hsa-mir-361
hsa-mir-302c hsa-mir-378f hsa-mir-516b-1 hsa-mir-187 hsa-mir-320b-1 hsa-mir-628 hsa-mir-383 hsa-mir-550a-2 hsa-mir-499a hsa-mir-148b hsa-mir-92b hsa-mir-596 hsa-mir-139 hsa-mir-625 hsa-mir-124-2 hsa-mir-378c hsa-mir-376c hsa-mir-648 hsa-mir-520c hsa-mir-16-1 hsa-mir-30c-2 hsa-mir-363 hsa-mir-654 hsa-mir-181b-1 hsa-mir-106b
hsa-mir-133a-1 hsa-mir-650 hsa-mir-521-2 hsa-mir-450a-2 hsa-mir-103a-1 hsa-mir-512-1 hsa-mir-194-2 hsa-mir-452 hsa-mir-1323 hsa-mir-518e hsa-mir-7-3 hsa-mir-124-3 hsa-mir-514a-1 hsa-mir-20a hsa-mir-630 hsa-mir-3130-1 hsa-mir-103b-1 hsa-mir-147b hsa-mir-508 hsa-mir-135a-1 hsa-mir-1234 hsa-mir-23b hsa-mir-601 hsa-mir-506 hsa-mir-1-1
hsa-mir-502 hsa-mir-103b-2 hsa-mir-300 hsa-mir-103a-2 hsa-mir-767 hsa-mir-550a-3 hsa-mir-510 hsa-mir-561 hsa-mir-126 hsa-let-7i hsa-mir-1227 hsa-mir-30a hsa-let-7g hsa-mir-208a hsa-mir-652 hsa-mir-1233-2 hsa-mir-488 hsa-mir-2110 hsa-mir-509-2 hsa-mir-454 hsa-mir-421 hsa-mir-376a-1 hsa-mir-138-2 hsa-mir-146a hsa-mir-451b
hsa-mir-624 hsa-mir-133a-2 hsa-mir-297 hsa-mir-1303 hsa-mir-367 hsa-mir-758 hsa-mir-34b hsa-mir-1302-6 hsa-mir-98 hsa-mir-9-3 hsa-mir-144 hsa-mir-941-1 hsa-mir-197 hsa-mir-30c-1 hsa-mir-19b-2 hsa-mir-509-1 hsa-mir-30e hsa-mir-922 hsa-mir-18a hsa-mir-503 hsa-mir-1207 hsa-mir-124-1 hsa-mir-10b hsa-mir-760 hsa-mir-328
hsa-mir-657 hsa-mir-324 hsa-mir-410 hsa-mir-584 hsa-mir-26a-2 hsa-mir-194-1 hsa-mir-429 hsa-mir-134 hsa-mir-9-2 hsa-mir-550b-2 hsa-mir-520g hsa-mir-663a hsa-mir-143 hsa-mir-944 hsa-mir-183 hsa-mir-519a-2 hsa-mir-217 hsa-mir-941-4 hsa-mir-345 hsa-mir-614 hsa-mir-431 hsa-mir-199b hsa-mir-93 hsa-mir-212 hsa-mir-521-1
hsa-mir-577 hsa-mir-137 hsa-mir-518f hsa-mir-132 hsa-mir-184 hsa-mir-325 hsa-mir-507 hsa-mir-632 hsa-mir-129-1 hsa-mir-99b hsa-mir-302e hsa-mir-125a hsa-mir-221 hsa-mir-133b hsa-mir-181d hsa-mir-545 hsa-mir-153-1 hsa-mir-222 hsa-mir-497 hsa-mir-384 hsa-mir-515-2 hsa-mir-544b hsa-mir-1293 hsa-mir-612 hsa-mir-149
hsa-mir-655 hsa-mir-516b-2 hsa-mir-381 hsa-mir-590 hsa-mir-320c-2 hsa-mir-564 hsa-mir-326 hsa-mir-551a hsa-mir-3940 hsa-mir-450a-1 hsa-mir-135a-2 hsa-mir-181a-1 hsa-let-7e hsa-mir-661 hsa-mir-1249 hsa-mir-608 hsa-mir-598 hsa-mir-145 hsa-mir-3130-2 hsa-mir-3148 hsa-mir-1302-5 hsa-mir-487b hsa-mir-552 hsa-mir-128-1 hsa-mir-196a-2
hsa-mir-659 hsa-mir-512-2 hsa-mir-146b hsa-mir-92a-1 hsa-mir-483 hsa-mir-370 hsa-mir-1322 hsa-mir-214 hsa-mir-210 hsa-mir-378d-2 hsa-mir-633 hsa-mir-548d-2 hsa-mir-193b hsa-mir-544a hsa-mir-15a hsa-mir-107 hsa-mir-642b hsa-mir-589 hsa-mir-1285-2 hsa-mir-571 hsa-mir-569 hsa-mir-484 hsa-mir-513c hsa-mir-449a hsa-mir-147a
hsa-mir-92a-2 hsa-mir-188 hsa-mir-1471 hsa-mir-302b hsa-mir-3196 hsa-mir-1302-7 hsa-mir-1260a hsa-mir-150 hsa-mir-192 hsa-mir-218-2 hsa-mir-320c-1 hsa-mir-516a-1 hsa-mir-338 hsa-mir-18b hsa-mir-1915 hsa-mir-513b hsa-mir-523 hsa-let-7d hsa-mir-373 hsa-mir-7-2 hsa-mir-570 hsa-mir-1299 hsa-mir-602 hsa-mir-16-2 hsa-mir-216b
hsa-mir-23a hsa-mir-615 hsa-mir-208b hsa-mir-1271 hsa-mir-3179-3 hsa-mir-4257 hsa-mir-935 hsa-mir-9-1 hsa-mir-658 hsa-mir-600 hsa-mir-635 hsa-mir-377 hsa-mir-942 hsa-mir-375 hsa-mir-548d-1 hsa-mir-329-2 hsa-mir-647 hsa-mir-378d-1 hsa-mir-938 hsa-mir-1301 hsa-mir-365b hsa-mir-1302-4 hsa-mir-302d hsa-mir-1228 hsa-mir-574
hsa-let-7c hsa-mir-152 hsa-mir-491 hsa-mir-296 hsa-mir-376b hsa-mir-660 hsa-mir-371a hsa-mir-105-1 hsa-mir-423 hsa-mir-19a hsa-mir-1266 hsa-mir-605 hsa-mir-505 hsa-mir-26b hsa-mir-302f hsa-mir-1229 hsa-mir-611 hsa-mir-595 hsa-mir-1233-1 hsa-mir-323b hsa-mir-27b hsa-mir-433 hsa-mir-485 hsa-mir-542 hsa-mir-1296
hsa-mir-718 hsa-mir-518a-2 hsa-mir-516a-2 hsa-mir-193a hsa-mir-1285-1 hsa-mir-524 hsa-mir-668 hsa-mir-493 hsa-mir-196a-1 hsa-mir-1258 hsa-mir-885 hsa-mir-335 hsa-mir-526b hsa-mir-513a-1 hsa-mir-153-2 hsa-mir-19b-1 hsa-mir-378h hsa-mir-376a-2 hsa-let-7f-1 hsa-mir-10a hsa-mir-122 hsa-mir-206 hsa-mir-20b hsa-mir-603 hsa-mir-1247
hsa-mir-99a hsa-mir-708 hsa-mir-1246 hsa-mir-487a hsa-mir-4306 hsa-mir-372 hsa-mir-216a hsa-mir-323a hsa-mir-186 hsa-mir-619 hsa-mir-365a hsa-mir-95 hsa-mir-301a hsa-mir-575 hsa-mir-199a-2 hsa-mir-329-1 hsa-mir-204 hsa-mir-1297 hsa-mir-489 hsa-mir-101-1 hsa-mir-422a hsa-mir-191 hsa-mir-567 hsa-mir-411 hsa-mir-190b
hsa-mir-583 hsa-mir-500a hsa-mir-339 hsa-mir-550b-1 hsa-mir-638 hsa-mir-215 hsa-mir-520d hsa-mir-196b hsa-mir-138-1 hsa-mir-1202 hsa-mir-340 hsa-mir-199a-1 hsa-mir-211 hsa-mir-1273c hsa-mir-548a-1 hsa-mir-646 hsa-mir-1181 hsa-mir-1224 hsa-mir-3151 hsa-mir-32 hsa-mir-520e hsa-mir-518a-1 hsa-mir-29b-1 hsa-mir-125b-1 hsa-mir-34a
hsa-mir-1180 hsa-mir-592 hsa-mir-548a-3 hsa-mir-622 hsa-mir-451a hsa-mir-15b hsa-mir-532 hsa-mir-205 hsa-mir-1256 hsa-mir-148a hsa-mir-29c hsa-mir-320b-2 hsa-mir-520b hsa-mir-21 hsa-mir-494 hsa-mir-182 hsa-mir-636 hsa-mir-593 hsa-mir-610 hsa-mir-495 hsa-mir-17 hsa-mir-526a-1 hsa-mir-1290 hsa-mir-299 hsa-mir-518b
hsa-mir-629 hsa-mir-7-1 hsa-mir-27a hsa-mir-198 hsa-mir-127 hsa-mir-517a hsa-mir-33b hsa-mir-621 hsa-mir-409 hsa-mir-1183 hsa-mir-3179-2 hsa-mir-190a hsa-mir-501 hsa-mir-1-2 hsa-mir-520h hsa-mir-490 hsa-mir-378b hsa-mir-181a-2 hsa-mir-30b hsa-mir-637 hsa-mir-129-2 hsa-mir-662 hsa-mir-1909 hsa-mir-320d-1 hsa-mir-202
hsa-mir-96 hsa-mir-616 hsa-mir-34c hsa-mir-33a hsa-mir-346 hsa-mir-130a hsa-mir-105-2 hsa-mir-29a hsa-mir-320e hsa-mir-140 hsa-mir-130b hsa-mir-2861 hsa-mir-301b hsa-mir-181c hsa-mir-378g hsa-mir-362 hsa-mir-200b hsa-mir-511 hsa-mir-520a hsa-mir-1179 hsa-mir-141 hsa-mir-663b hsa-mir-185 hsa-mir-513a-2 hsa-mir-218-1
hsa-mir-525 hsa-mir-711 hsa-mir-424 hsa-mir-519e hsa-mir-101-2 hsa-mir-640 hsa-mir-539 hsa-mir-617 hsa-mir-24-1 hsa-mir-591 hsa-mir-224 hsa-mir-941-3 hsa-mir-557 hsa-mir-874 hsa-let-7f-2 hsa-mir-378i hsa-mir-671 hsa-mir-627 hsa-mir-1245b hsa-mir-3163 hsa-mir-599 hsa-mir-642a hsa-mir-379 hsa-mir-765 hsa-mir-155
hsa-mir-519a-1 hsa-mir-1236 hsa-mir-154 hsa-mir-492 hsa-mir-519b hsa-mir-3186 hsa-mir-519d hsa-mir-582 hsa-let-7b hsa-mir-515-1 hsa-mir-24-2 hsa-mir-320d-2 hsa-mir-26a-1 hsa-mir-873 hsa-mir-136 hsa-mir-298 hsa-mir-128-2 hsa-mir-550a-1 hsa-mir-100 hsa-mir-3179-1 hsa-mir-1302-1 hsa-mir-766
